Disease: lipoid proteinosis
Species: Homo sapiens
Database: Rat Genome Database disease ontology annotations
Description: An autosomal recessive disorder characterized by glassy degenerative thickening (hyalinosis) of SKIN; MUCOSA; and certain VISCERA. This disorder is caused by mutation in the extracellular matrix protein 1 gene (ECM1). Clinical features include hoarseness and skin eruption due to widespread deposition of HYALIN.
Identifier: DOID:14498
Synonyms: hyalinosis cutis et mucosae; lipid proteinosis; lipoidproteinosis; Lipoid Proteinosis of Urbach and Wiethe; lipoproteinosis; Urbach-Wiethe disease
Parent terms: is a lipid metabolism disorder; is a Genetic Skin Diseases; is a Hoarseness
Evidence codes: EXP inferred from experiment; IAGP association of genotype and phenotype

Genes annotated directly (1):
- ECM1 (extracellular matrix protein 1): EXP from CTD; IAGP from ClinVar; IAGP from OMIM; 9 more
